Organism: Homo sapiens
Source: ChEA3 tissue library, heart
Content: genes co-expressed with the factor in samples of this tissue

Co-expressed genes (300):
MLF1, SMIM30, ZC2HC1C, MRPS28, SLC16A14, ATRAID, ZBED8, KLHDC2, APOBEC2, RNF43, NUDT13, CDPF1, PTGES3L-AARSD1, NDUFAF5, RAD51AP2, ITGB1BP2, LNP1, SLU7, ZNF684, PRDX3, GCDH, CDADC1, PSME2, LPAR6, SMIM11B,
DPF3, TTC32, C18orf32, ZFAND1, P2RY13, EID2B, GDF9, BOLA1, NDUFA2, COX7C, ZNF599, PPP1R3E, PEX2, METTL14, C12orf57, TMEM69, ASCC1, NAP1L5, ATP5MK, DNAI7, FHIT, P2RY12, C10orf62, EIF1AX, HSF2,
DDX39B, POP4, TTC33, CHRM2, ZNF540, RP11-618P17.4, RP11-154D6.2, RP5-1049N15.2, H2BC21, SNHG33, AC004386.4, PLAG1, CDNF, PMS2P2, DCTN6, PDSS2, EIF4A2, ESRRG, AC104389.1, NECAP1, CCT6B, PMS2P7, RP11-628J14.1, PTPRR, SDR42E2,
C11orf71, RP11-540D14.8, U2AF1L4, RPL7AP64, FAM110B, C19orf81, ANKRD34A, MRPL2, ZNF547, CTD-2192J16.24, RFESD, NLRC4, MTHFR, MS4A6A, CHUK, UBTFL11, SMIM17, RBM14-RBM4, TASL, WBP1, RP11-54D18.2, AC074367.1, RP11-114H7.1, ATF4P4, ING4,
ELL2P1, ABCF3, HNRNPA1P12, UBTFL9, DAZAP2, RP11-266L9.4, SEMA4A, PRORSD1P, MTARC2, CD28, ST20-MTHFS, NOAZFP, MRPS14, CCDC134, OMD, IL5RA, DAAM1, SLC60A2P1, PPP2R3C, FDXACB1, MTHFD2P1, CTC-454I21.3, ETFRF1, MRPL27, HIGD2B,
SMPX, TIMM8A, U91328.2, HBEGF, NXNL1, DNAJC17, RP4-613B23.5, OXSM, EPM2A, MFSD8, DBP, SDHAF3, DNAJC28, IGKV3D-15, ELP5, ITM2A, ABCG5, NCF1B, KRT10-AS1, ARL14EP, CD3G, RHOXF2B, AC004980.7, IHO1, ARL6IP5,
TMEM71, CYP3A7-CYP3A51P, PMS2P1, GBP1P1, TNFSF8, DNAAF3, AL590235.1, SAP30, USF1, RP11-480G7.2, TM2D1, H2BC15, TP53TG5, PPP1R3G, ZSCAN23, IMMP1L, SPATA1, MRPL37P1, ETV2, PXT1, COA1, PMS2P4, HSD17B7, RPL7P9, MRPL50,
AGTR2, CEP83, CSKMT, TNNI3K, IFTAP, CTC-360J11.4, TMEM253, MAGOH2P, SLC9B1, RP11-193H5.8, AC003973.1, RNASE6, SPRTN, RLN1, WDSUB1, HMGN1P14, CFHR2, AQP10, CCDC142, HELQ, RP11-114H24.2, RP11-108F13.2, DPH6, HSD17B7P2, TCEAL8,
AC006033.22, UBTFL6, MRPL55, ICAM2, CHST5, SEPTIN1, ACTL10, GUCY1B2, SUGP1, ZNF248, UBAP2, RP11-497H16.8, GPR85, ATP5MJ, CTD-2290C23.1, RPL24P7, PTGR2, FBXL17, SUPT20HL2, EID1, ZNF691, ABCB5, IL32, CTD-2554C21.1, C17orf67,
RP11-277P12.6, CCDC163, PGAM1P3, NDUFS7, GAPDHP68, ADRB2, RP11-293B7.1, ZNF890P, PNPLA8, EPB42, B9D1, SLC25A20, RP11-358L22.2, SLC35G6, RP11-43P5.1, RCBTB2, AL590762.11, C11orf58, COX6C, PPM1N, EPM2AIP1, AC104389.2, CTD-2544L4.1, CD47, GALT,
MS4A3, CCDC127, UBE2MP1, RAB2B, H2BC6, SLC46A2, NAP1L1P2, ALOX12P1, RP11-688H10.1, ARV1, PHOSPHO2, RP11-578F21.6, HNRNPA1P73, CITED4, TIMM9P3, TRAF6, TUBE1, ARMCX1, RPL10P5, UBQLN3, ISCA2P1, ERICH6B, TRMT10A, CCNJP1, FAM76A,
RP11-792A8.1, SDHCP1, UBTFL3, NEK8, CT476828.20, GMCL1P2, RP11-449L13.2, AC003682.17, CBLN1, KLHL35, JMJD7, ASS1P2, C2, OR52W1, TMEM252, RPS7P4, ZNF181, IL10, MTND5P12, ZNF487, TMEM126B, RPP30, FSD2, RP11-382B18.3, RDH14

Transcription factor: MTERF2 (mitochondrial transcription termination factor 2)
